GO term: positive regulation of stress-activated MAPK cascade
Species: Caenorhabditis elegans
Database: Gene Ontology annotations
Description: Any process that activates or increases the frequency, rate or extent of signal transduction mediated by the stress-activated MAPK cascade.
Identifier: GO:0032874
Synonyms: positive regulation of p38 MAPK signaling; positive regulation of p38 MAPK signalling; positive regulation of stress-activated MAPK signaling pathway; positive regulation of stress-activated MAPK signalling pathway; positive regulation of stress-activated MAPKKK cascade; positive regulation of stress-activated MAPKKK signaling pathway
Parent terms: is a regulation of stress-activated MAPK cascade; is a positive regulation of MAPK cascade; is a positive regulation of stress-activated protein kinase signaling cascade
Regulates: positively regulates stress-activated MAPK cascade
Aspect: biological process
Evidence codes: IBA biological aspect of ancestor

Genes annotated directly (1):
- Y67H2A.2 (Kelch domain-containing protein 10): involved in, IBA
